Organism: Homo sapiens
Source: TFLink, small- and large-scale evidence

Targets (2):
- CCND1 (cyclin D1)
- CDC25A (cell division cycle 25A)

Transcription factor: LIN28A (lin-28 RNA binding posttranscriptional regulator A)
